Organism: Saccharomyces cerevisiae S288C
Source: Gene Ontology annotations
Aspect: molecular function
Evidence codes: IEA electronic annotation; RCA reviewed computational analysis

Genes annotated directly (1):
- RIB1: enables, IEA; RCA (part of flavin-containing compound biosynthetic process; occurs in cytosol; has input water; has input GTP(4-); has output hydron)

GO term: GTP cyclohydrolase II activity
Catalysis of the reaction: GTP + 4 H2O = 2,5-diamino-6-hydroxy-4-(5-phosphoribosylamino)-pyrimidine + formate + 3 H+ + 2 phosphate.
Identifier: GO:0003935
Parent terms: is a GTP cyclohydrolase activity
